# PMC10290283-biol-2022-0622-sm3.pdf-278-ZBTB4 ZBTB4

Organism: Homo sapiens
Source: Enrichr library Rummagene transcription factors
Set type: gene sets mined from supplementary tables of open-access papers
Resource: https://rummagene.com/

Genes (27):
ACD BORA BRD8 CORO7 DDIT3 DHX58 DNPEP FOXP1 HMCES INAVA IRS4 JAML KAT2B KPNA7 LHFPL5 LIMCH1 LYPLA2 MAPKAP1 PPCS RAP1A SLC16A9 SRRM1 TMEM87B TSLIG3C UNC45A
VAMP1 ZNF740

Study: PMC10290283
